# ZFP14 (ZFP14 zinc finger protein)

Organism: Homo sapiens
Source: ChEA3 tissue library, muscle
Content: genes co-expressed with the factor in samples of this tissue

Co-expressed genes (300):
SHPRH, ZNF506, ZNF347, ZNF426, ZNF793, ZNF562, LRRC57, ZNF780A, RP11-111M22.2, GPALPP1, RP11-124L9.2, ZNF445, ZNF493, ZNF527, RPAP2, SMAD2, NOPCHAP1, SCAI, RP11-307A17.2, PDE6A, SLC35E3, ZNF37A, ADAMTSL3, ATP9B, ZNF660,
ZNF382, RP11-226E21.4, SLC27A5, ZC3H12D, RPS6KA5, TCF23, SFT2D2, CCDC30, ZNF37BP, ZNF891, ALG11, FMO5, CCDC171, RP11-9J18.1, ZNF431, FAM228B, TEX9, RP11-386I23.1, POU5F2, CLN5, AC008072.1, ZKSCAN3, HYKK, SSTR2, ERVW-1,
AGO3, LCLAT1, TPH2, TMEM236, FAM221A, MTO1, ZNF280D, CYP3A5, INTU, C4BPB, EFCAB3, ANXA13, ZNF26, FRK, PRDM5, SPEF2, ZNF546, ZNF471, ZBTB25, OR7D2, OLA1P3, SLC14A2, KLF8, FSIP2, SLFN12L,
C2orf81, ZNF519, RASEF, CTD-2554C21.2, RP11-455G16.1, ZNF264, HELB, FAM241A, ZNF225, CCDC125, ZDHHC15, PGBD2, ZNF585A, HINFP, PEX26, KIAA1328, ZNF788P, CEP43, TMEM106B, CA5A, SPATA6L, FAM47E, CA5B, MTRFR, IKZF3,
WDPCP, C12orf76, RDH16, ZNF713, CDKL5, RP11-536C10.3, RNF125, ZNF585B, AL023806.1, LRIG2, GLB1L3, KIR3DX1, PLEKHD1, FAM227A, GABPB2, MCF2L2, CATSPERG, RP11-169L17.3, ZSCAN30, FBXO15, GFI1B, KPNA5, C12orf60, ZNF224, TIGD1,
AKR1B15, RP11-74M13.4, GALR1, NIBAN3, STK33, ORC4, TBC1D32, SFXN2, ZNF101, RP1-76C18.1, ATXN3, SSBP2, TCAF2, KYNU, LRRTM4, KIF6, ODF2L, USP8, LINS1, KLRD1, TMC2, FGF13, CCDC144BP, DLEU1, DPY19L2P2,
CYB5R4, IGFL4, OPHN1, SULT1B1, RP11-10O17.1, EFHC1, ZNF470, ACSM2A, ZNF480, HLA-DQA1, TPK1, CFAP69, DDHD1, THUMPD1, WHAMMP2, IYD, UNC80, ASB3, ANKLE1, ZBTB37, ADGRF1, CYB5R5, ZNF429, NCMAP, MMS22L,
WHAMMP3, INO80C, GOLGA2P5, REDIC1, CSPG4P12, ZNF670-ZNF695, ADAM32, CCDC144A, NPFFR1, B4GALNT2, RBM28, CCDC122, ACBD7, TYW5, MIPOL1, ALPK1, EFCAB12, CTCFL, WDR31, SRD5A1, FCRL5, CHP2, RAD51D, GOLGA8R, ZNF8,
PUS7L, ASTN2, TMEM212, ZNF791, ZNF674, SZT2, HCAR1, TSPAN10, MPLKIP, ZNF200, GSTO2, APOL4, PCDHA4, NEDD4, RP11-47I22.4, MAGI2, ZNF765, FBXL20, NXNL2, DELEC1, CCDC169, ZBTB8B, WTIP, RGR, SIGLEC8,
CCDC148, TMEM192, AP3B2, RP11-646I6.3, POC1B, PATE4, ZNF483, ANGEL2, KRABD5, ITK, MYO15A, MCM9, EFCAB11, PDE12, SULT1C5P, USP33, PPP5D1P, GK5, NPAP1, EYS, KIAA2012, BLOC1S6, FOXL2NB, BCL2L14, TTC34,
ZNF568, PARP15, ZNF665, VPS13B, ANKRD36BP2, ST8SIA1, ZNF557, SPN, MARVELD3, RILPL2, PDZD9, TRAPPC3L, XRCC2, UTS2B, ACSBG1, MBD5, ZNF529, ZNF766, UGT1A1, IQCF3, FTO, ZNF430, RABGAP1L, EIF4E, ZNF717,
SPTLC3, SLC22A25, KLHL6, SACK1F, RNFT2, METTL8, NAPG, WDR93, ZNF383, SCART1, SLC37A2, CCDC90B, POTEC, RP5-1000K24.2, PAAF1, ADH4, CRYBB2P1, GPLD1, HLA-L, PTH2R, ZC3H11D, TMEM45A, ZBTB8A, C8orf34, ZNG1F
